type 1 fibroblast growth factor receptor binding
Mus musculus, Gene Ontology annotations

Binding to a type 1 fibroblast growth factor receptor (FGFR1).

Identifier: GO:0005105
Parent terms: is a fibroblast growth factor receptor binding
Aspect: molecular function
Evidence codes: IBA biological aspect of ancestor; IEA electronic annotation; IPI physical interaction; ISO sequence orthology; ISS sequence or structural similarity

Genes annotated directly (6):
- Nptn (neuroplastin): enables, ISS; ISO
- Fgf18 (fibroblast growth factor 18): enables, IBA; IEA; ISO
- Nrxn1 (neurexin I): enables, ISO
- Fgf23 (fibroblast growth factor 23): enables, IPI with Fgfr1 PMID:17086194; IBA
- Fgf17 (fibroblast growth factor 17): enables, IBA; ISO
- Fgf8 (fibroblast growth factor 8): enables, IBA; ISO
